Relations of Homo sapiens MGAT4C in MSigDB transcription factor motif sets, through Pathway Commons

MGAT4C has its expression controlled by CUX1; EBF2; ETS1; FOXO4; GATA1; HNF1A; HOXA9; IL10; ITGAL; MECOM; MEIS1; NF1; NKX2-1; PAX4; PITX2; POU2F1; POU3F2; POU6F1; SMAD4; SOX5; SPI1; SRY; STAT5A; STAT5B; TEAD1.
MGAT4C has its expression controlled by TGIF1; YY1; ZNF384.